# Keratoconus 1

Organism: Homo sapiens
Source: Rat Genome Database disease ontology annotations
Evidence codes: EXP inferred from experiment; IAGP association of genotype and phenotype

Genes annotated directly (4):
- IL17B (interleukin 17B): IAGP from ClinVar
- SKP1 (S-phase kinase associated protein 1): IAGP from ClinVar
- VSX1 (visual system homeobox 1): EXP from CTD; IAGP from OMIM; IAGP from ClinVar PMID:11978762; 8 more
- ZNF469 (zinc finger protein 469): IAGP from ClinVar; IAGP from ClinVar PMID:24895405; IAGP from ClinVar PMID:28492532

Shown not to apply (1):
- VSX1 : no association, IAGP PMID:17960127; IAGP PMID:18216574

Identifier: DOID:9003318
Synonyms: KTCN1
Parent terms: is a keratoconus
